positive regulation of neutrophil migration
Homo sapiens, Harmonizome dataset GO Biological Process Annotations 2015

Any process that activates or increases the frequency, rate or extent of neutrophil migration. (Gene Ontology, GO_1902624)

Link: http://amigo.geneontology.org/amigo/term/GO:1902624
Set type: biological process

Genes (20):
- LBP (lipopolysaccharide binding protein)
- RAC1 (Rac family small GTPase 1)
- CXCL8 (C-X-C motif chemokine ligand 8)
- CD74 (CD74 molecule)
- EDN1 (endothelin 1)
- NCKAP1L (NCK associated protein 1 like)
- CCL19 (C-C motif chemokine ligand 19)
- IL23A (interleukin 23 subunit alpha)
- CCL21 (C-C motif chemokine ligand 21)
- C1QBP (complement C1q binding protein)
- CXCR2 (C-X-C motif chemokine receptor 2)
- EDNRA (endothelin receptor type A)
- CAMK1D (calcium/calmodulin dependent protein kinase ID)
- XCL1 (X-C motif chemokine ligand 1)
- RAC2 (Rac family small GTPase 2)
- THBS4 (thrombospondin 4)
- TIRAP (TIR domain containing adaptor protein)
- CCR7 (C-C motif chemokine receptor 7)
- ADAM8 (ADAM metallopeptidase domain 8)
- C3AR1 (complement C3a receptor 1)
